Organism: Arabidopsis thaliana
Source: Plant Cistrome DAP-seq (O'Malley et al. 2016) (part 1 of 2)
Assay: DAP-seq on PCR-amplified, unmethylated leaf genomic DNA
Peaks: 22225
Target rule: peak summit from 1,000 bp upstream to 200 bp downstream of the gene start

Genes with a peak near their start (5780):
2-Cys Prx B, 3xHMG-box1, 3xHMG-box2, 5PTASE13, A/N-InvB, A/N-InvD, AACT1, AAO2, AAO3, AAP2, AAP6, AAP8, AAS, AAT, ABA1, ABCA3, ABCA9, ABCB17, ABCB21, ABCB3, ABCB4, ABCC11, ABCC3, ABCD1, ABCE2,
ABCF1, ABCF2, ABCG15, ABCG18, ABCG2, ABCG22, ABCG33, ABCG37, ABCG4, ABCG7, ABCI1, ABCI12, ABCI13, ABCI14, ABCI17, ABCI21, ABI2, ABIL1, ABO3, ABR1, ACA2, ACA4, ACA7, ACA9, ACBP6,
ACHT1, ACL, ACLA-1, ACP4, ACR11, ACR3, ACR7, ACR8, ACR9, ACS, ACS10, ACX4, ADF11, ADG1, ADK1, ADNT1, ADR1, ADS1, ADS4, ADT2, AFB3, AFH1, AFO, AFP1, AFP3,
AGC1.5, AGD11, AGD6, AGD7, AGD9, AGF2, AGL21, AGL29, AGL39, AGL42, AGL66, AGL75, AGL79, AGL8, AGL81, AGL83, AGL86, AGL87, AGO1, AGO3, AGO5, AGP1, AGP18, AGP20, AGP41,
AGP6, AGT2, AHA10, AHL22, AHP4, AIB, AIG2L, AIM1, AIRP1, AK-HSDH II, AK-LYS1, AKINBETA1, AKN2, AKR4C10, ALA1, ALB1, ALD1, ALDH22A1, ALDH2B4, ALDH2B7, ALKBH2, ALL1, ALMT1, ALMT6, ALPHA DOX2,
ALPHA-SNAP2, AME3, ANAC026, ANN5, ANNAT3, AO1, AO4, AOS, AOX1A, AOX1D, AP1, AP19, APC6, APE1, APEM9, APG1, APG10, APG12B, APG8A, APK2A, APL3, APO1, APRL5, APRL7, APS2,
APT5, APTX, AQI, AR401, ARA12, ARABIDILLO-2, ARAD1, ARC3, ARD4, ARF10, ARF16, ARF18, ARF6, ARF8, ARF9, ARFA1E, ARFD1A, ARI1, ARI14, ARK3, ARP4, ARP4A, ARP7, ARPC3, ARPC4,
ARR15, ARR3, ARR4, ARR9, ArRABA1h, ARV1, AS2, ASB1, ASE3, ASG4, ASL1, ASML2, ASN1, ASP2, ASP4, ASPG1, ASY2, AT-HSFB2B, AT-IE, At17.1, AT1G01270, AT1G01300, AT1G01305, AT1G01350, AT1G01400,
AT1G01440, AT1G01448, AT1G01450, AT1G01471, AT1G01500, AT1G01630, AT1G01800, AT1G01830, AT1G01840, AT1G01910, AT1G01920, AT1G01970, AT1G01980, AT1G02020, AT1G02030, AT1G02040, AT1G02110, AT1G02260, AT1G02270, AT1G02320, AT1G02330, AT1G02370, AT1G02813, AT1G03020, AT1G03022,
AT1G03070, AT1G03106, AT1G03220, AT1G03250, AT1G03320, AT1G03400, AT1G03440, AT1G03502, AT1G03506, AT1G03510, AT1G03520, AT1G03540, AT1G03560, AT1G03570, AT1G03700, AT1G03743, AT1G03746, AT1G03830, AT1G03910, AT1G03935, AT1G03982, AT1G03990, AT1G04230, AT1G04320, AT1G04425,
AT1G04500, AT1G04501, AT1G04680, AT1G04720, AT1G04770, AT1G04778, AT1G04780, AT1G04790, AT1G04910, AT1G05030, AT1G05060, AT1G05140, AT1G05280, AT1G05410, AT1G05430, AT1G05510, AT1G05577, AT1G05650, AT1G05660, AT1G05675, AT1G05780, AT1G05790, AT1G05805, AT1G06030, AT1G06120,
AT1G06135, AT1G06210, AT1G06270, AT1G06340, AT1G06360, AT1G06480, AT1G06580, AT1G06630, AT1G06645, AT1G06650, AT1G06790, AT1G07040, AT1G07070, AT1G07100, AT1G07400, AT1G07440, AT1G07480, AT1G07485, AT1G07500, AT1G07520, AT1G07680, AT1G07700, AT1G07728, AT1G07870, AT1G08125,
AT1G08160, AT1G08210, AT1G08270, AT1G08280, AT1G08315, AT1G08410, AT1G08440, AT1G08592, AT1G08760, AT1G08890, AT1G09010, AT1G09026, AT1G09150, AT1G09160, AT1G09170, AT1G09195, AT1G09200, AT1G09245, AT1G09280, AT1G09390, AT1G09400, AT1G09410, AT1G09550, AT1G09575, AT1G09645,
AT1G09650, AT1G09680, AT1G09820, AT1G09935, AT1G10000, AT1G10020, AT1G10140, AT1G10580, AT1G10590, AT1G10610, AT1G10682, AT1G10717, AT1G10720, AT1G10980, AT1G11040, AT1G11050, AT1G11112, AT1G11125, AT1G11145, AT1G11220, AT1G11230, AT1G11280, AT1G11300, AT1G11360, AT1G11370,
AT1G11440, AT1G11620, AT1G11630, AT1G11640, AT1G11670, AT1G11730, AT1G11780, AT1G11920, AT1G11930, AT1G11940, AT1G11950, AT1G12000, AT1G12010, AT1G12020, AT1G12120, AT1G12130, AT1G12211, AT1G12244, AT1G12450, AT1G12510, AT1G12570, AT1G12590, AT1G12660, AT1G12663, AT1G12672,
AT1G12730, AT1G12800, AT1G12805, AT1G12938, AT1G13200, AT1G13380, AT1G13500, AT1G13605, AT1G13810, AT1G14040, AT1G14160, AT1G14260, AT1G14330, AT1G14450, AT1G14670, AT1G14820, AT1G14890, AT1G14910, AT1G14930, AT1G15002, AT1G15010, AT1G15015, AT1G15060, AT1G15230, AT1G15240,
AT1G15270, AT1G15280, AT1G15370, AT1G15405, AT1G15410, AT1G15415, AT1G15450, AT1G15470, AT1G15610, AT1G15670, AT1G15770, AT1G15825, AT1G15830, AT1G15900, AT1G15940, AT1G15970, AT1G16025, AT1G16040, AT1G16170, AT1G16180, AT1G16210, AT1G16260, AT1G16270, AT1G16310, AT1G16320,
AT1G16350, AT1G16430, AT1G16500, AT1G16510, AT1G16560, AT1G16870, AT1G16905, AT1G16950, AT1G17147, AT1G17150, AT1G17160, AT1G17200, AT1G17350, AT1G17410, AT1G17500, AT1G17540, AT1G17545, AT1G17570, AT1G17600, AT1G17615, AT1G17790, AT1G17830, AT1G18160, AT1G18180, AT1G18265,
AT1G18430, AT1G18485, AT1G18760, AT1G19000, AT1G19040, AT1G19115, AT1G19140, AT1G19190, AT1G19210, AT1G19290, AT1G19310, AT1G19370, AT1G19397, AT1G19600, AT1G19660, AT1G19690, AT1G19968, AT1G20040, AT1G20060, AT1G20065, AT1G20070, AT1G20132, AT1G20310, AT1G20400, AT1G20460,
AT1G20480, AT1G20520, AT1G20690, AT1G20750, AT1G20760, AT1G20795, AT1G20950, AT1G21340, AT1G21420, AT1G21475, AT1G21530, AT1G21540, AT1G21550, AT1G21560, AT1G21630, AT1G21695, AT1G21770, AT1G21790, AT1G21940, AT1G21950, AT1G22060, AT1G22065, AT1G22100, AT1G22160, AT1G22200,
AT1G22510, AT1G22520, AT1G22660, AT1G22720, AT1G22730, AT1G22800, AT1G22830, AT1G22870, AT1G22890, AT1G23000, AT1G23140, AT1G23149, AT1G23150, AT1G23205, AT1G23220, AT1G23300, AT1G23340, AT1G23350, AT1G23440, AT1G23460, AT1G23500, AT1G23510, AT1G23520, AT1G23530, AT1G23580,
AT1G23590, AT1G23600, AT1G23610, AT1G23660, AT1G23670, AT1G23680, AT1G23690, AT1G23940, AT1G23960, AT1G24030, AT1G24090, AT1G24130, AT1G24350, AT1G24480, AT1G24530, AT1G24620, AT1G25320, AT1G25460, AT1G25682, AT1G26090, AT1G26160, AT1G26180, AT1G26190, AT1G26218, AT1G26240,
AT1G26320, AT1G26330, AT1G26370, AT1G26380, AT1G26470, AT1G26710, AT1G26720, AT1G26761, AT1G26900, AT1G26916, AT1G26930, AT1G27060, AT1G27090, AT1G27135, AT1G27330, AT1G27350, AT1G27385, AT1G27435, AT1G27470, AT1G27550, AT1G27670, AT1G27750, AT1G27752, AT1G28020, AT1G28030,
AT1G28090, AT1G28260, AT1G28281, AT1G28375, AT1G28540, AT1G28570, AT1G28580, AT1G28600, AT1G28630, AT1G28640, AT1G28650, AT1G28690, AT1G28695, AT1G28710, AT1G28740, AT1G28750, AT1G28860, AT1G28870, AT1G28880, AT1G29030, AT1G29040, AT1G29041, AT1G29070, AT1G29090, AT1G29110,
AT1G29140, AT1G29160, AT1G29250, AT1G29620, AT1G29700, AT1G29720, AT1G29740, AT1G29770, AT1G29810, AT1G29880, AT1G30016, AT1G30050, AT1G30090, AT1G30320, AT1G30475, AT1G30550, AT1G30730, AT1G30830, AT1G30845, AT1G31050, AT1G31080, AT1G31270, AT1G31335, AT1G31490, AT1G31690,
AT1G31760, AT1G31780, AT1G31790, AT1G31870, AT1G31935, AT1G31950, AT1G32010, AT1G32172, AT1G32280, AT1G32290, AT1G32460, AT1G32520, AT1G32583, AT1G32585, AT1G32670, AT1G32760, AT1G32810, AT1G32880, AT1G32930, AT1G33020, AT1G33055, AT1G33070, AT1G33080, AT1G33100, AT1G33270,
AT1G33320, AT1G33470, AT1G33490, AT1G33612, AT1G33670, AT1G33680, AT1G33820, AT1G33840, AT1G33860, AT1G33880, AT1G33930, AT1G33970, AT1G34040, AT1G34160, AT1G34280, AT1G34570, AT1G34770, AT1G35210, AT1G35375, AT1G35400, AT1G35430, AT1G35550, AT1G36060, AT1G36280, AT1G36730,
AT1G36732, AT1G36745, AT1G36940, AT1G37000, AT1G41875, AT1G43010, AT1G43171, AT1G43260, AT1G43630, AT1G44030, AT1G44085, AT1G44120, AT1G44125, AT1G44790, AT1G45000, AT1G45110, AT1G45160, AT1G45165, AT1G45230, AT1G45332, AT1G45403, AT1G45545, AT1G46840, AT1G47370, AT1G47495,
AT1G47497, AT1G47530, AT1G47570, AT1G47790, AT1G47800, AT1G47940, AT1G47946, AT1G47980, AT1G48070, AT1G48080, AT1G48170, AT1G48180, AT1G48315, AT1G48745, AT1G48870, AT1G48953, AT1G48960, AT1G48970, AT1G49015, AT1G49032, AT1G49140, AT1G49150, AT1G49220, AT1G49230, AT1G49290,
AT1G49475, AT1G49520, AT1G49560, AT1G49580, AT1G50020, AT1G50070, AT1G50440, AT1G50450, AT1G50510, AT1G50603, AT1G50630, AT1G50650, AT1G50680, AT1G50690, AT1G50732, AT1G50880, AT1G50950, AT1G51000, AT1G51030, AT1G51035, AT1G51090, AT1G51130, AT1G51172, AT1G51250, AT1G51270,
AT1G51380, AT1G51410, AT1G51430, AT1G51540, AT1G51560, AT1G51670, AT1G51850, AT1G51900, AT1G51990, AT1G52100, AT1G52140, AT1G52220, AT1G52343, AT1G52347, AT1G52350, AT1G52380, AT1G52530, AT1G52550, AT1G52560, AT1G52565, AT1G52600, AT1G52630, AT1G52700, AT1G52750, AT1G52810,
AT1G52825, AT1G52855, AT1G52930, AT1G53040, AT1G53163, AT1G53200, AT1G53210, AT1G53250, AT1G53410, AT1G53440, AT1G53540, AT1G53625, AT1G53635, AT1G53640, AT1G53710, AT1G53815, AT1G53935, AT1G54095, AT1G54200, AT1G54220, AT1G54230, AT1G54240, AT1G54280, AT1G54355, AT1G54575,
AT1G54610, AT1G54650, AT1G54860, AT1G54870, AT1G55045, AT1G55210, AT1G55220, AT1G55230, AT1G55240, AT1G55340, AT1G55546, AT1G55625, AT1G55630, AT1G55790, AT1G55805, AT1G55830, AT1G55880, AT1G55915, AT1G55950, AT1G56020, AT1G56040, AT1G56045, AT1G56050, AT1G56060, AT1G56080,
AT1G56150, AT1G56233, AT1G56320, AT1G56345, AT1G56350, AT1G56400, AT1G56500, AT1G56553, AT1G56630, AT1G57570, AT1G57650, AT1G57830, AT1G57850, AT1G57860, AT1G58170, AT1G58242, AT1G58390, AT1G58420, AT1G59453, AT1G59570, AT1G59690, AT1G59950, AT1G59960, AT1G60110, AT1G60230,
AT1G60240, AT1G60320, AT1G60420, AT1G60505, AT1G60590, AT1G60770, AT1G60890, AT1G61060, AT1G61090, AT1G61093, AT1G61105, AT1G61260, AT1G61360, AT1G61440, AT1G61450, AT1G61660, AT1G61750, AT1G61850, AT1G61970, AT1G62110, AT1G62301, AT1G62490, AT1G62500, AT1G62520, AT1G62780,
AT1G62850, AT1G62880, AT1G62950, AT1G63100, AT1G63130, AT1G63280, AT1G63295, AT1G63410, AT1G63590, AT1G63600, AT1G63610, AT1G63630, AT1G63770, AT1G64065, AT1G64100, AT1G64107, AT1G64330, AT1G64380, AT1G64385, AT1G64450, AT1G64460, AT1G64490, AT1G64500, AT1G64610, AT1G64620,
AT1G64628, AT1G64920, AT1G65170, AT1G65220, AT1G65295, AT1G65342, AT1G65370, AT1G65481, AT1G65483, AT1G65510, AT1G65560, AT1G65570, AT1G65780, AT1G65820, AT1G66190, AT1G66475, AT1G66500, AT1G66540, AT1G66820, AT1G66850, AT1G66930, AT1G67105, AT1G67120, AT1G67148, AT1G67310,
AT1G67360, AT1G67365, AT1G67410, AT1G67430, AT1G67510, AT1G67540, AT1G67590, AT1G67635, AT1G67650, AT1G67660, AT1G67700, AT1G67820, AT1G67850, AT1G67865, AT1G67910, AT1G67920, AT1G68030, AT1G68040, AT1G68070, AT1G68080, AT1G68140, AT1G68160, AT1G68180, AT1G68185, AT1G68390,
AT1G68400, AT1G68410, AT1G68420, AT1G68526, AT1G68630, AT1G68710, AT1G68845, AT1G68905, AT1G68920, AT1G69280, AT1G69300, AT1G69460, AT1G69470, AT1G69480, AT1G69550, AT1G69572, AT1G69580, AT1G69610, AT1G69730, AT1G69760, AT1G69790, AT1G70100, AT1G70200, AT1G70280, AT1G70380,
AT1G70505, AT1G70518, AT1G70620, AT1G70630, AT1G70985, AT1G70990, AT1G71090, AT1G71200, AT1G71210, AT1G71280, AT1G71290, AT1G71410, AT1G71420, AT1G71430, AT1G71528, AT1G71530, AT1G71865, AT1G71940, AT1G72100, AT1G72110, AT1G72120, AT1G72130, AT1G72141, AT1G72190, AT1G72410,
AT1G72490, AT1G72780, AT1G72790, AT1G72860, AT1G72870, AT1G73110, AT1G73180, AT1G73350, AT1G73390, AT1G73430, AT1G73440, AT1G73510, AT1G73550, AT1G73560, AT1G73570, AT1G73580, AT1G73650, AT1G73820, AT1G73850, AT1G73860, AT1G73890, AT1G73930, AT1G73950, AT1G73980, AT1G74010,
AT1G74060, AT1G74070, AT1G74120, AT1G74130, AT1G74205, AT1G74330, AT1G74360, AT1G74370, AT1G74400, AT1G74730, AT1G74770, AT1G74780, AT1G74800, AT1G74820, AT1G74860, AT1G74910, AT1G75090, AT1G75170, AT1G75295, AT1G75388, AT1G75420, AT1G75490, AT1G75510, AT1G75530, AT1G75550,
AT1G75570, AT1G75580, AT1G75590, AT1G75620, AT1G75640, AT1G75650, AT1G75730, AT1G75740, AT1G75880, AT1G76010, AT1G76210, AT1G76360, AT1G76370, AT1G76480, AT1G76520, AT1G76580, AT1G76590, AT1G76600, AT1G76700, AT1G76770, AT1G76830, AT1G76840, AT1G76878, AT1G76960, AT1G76970,
AT1G76980, AT1G77010, AT1G77020, AT1G77040, AT1G77093, AT1G77190, AT1G77260, AT1G77270, AT1G77340, AT1G77350, AT1G77370, AT1G77540, AT1G77640, AT1G77730, AT1G77765, AT1G77800, AT1G77932, AT1G78030, AT1G78040, AT1G78172, AT1G78265, AT1G78310, AT1G78400, AT1G78476, AT1G78730,
AT1G78740, AT1G78760, AT1G78865, AT1G78910, AT1G78990, AT1G79010, AT1G79070, AT1G79120, AT1G79160, AT1G79420, AT1G79470, AT1G79570, AT1G79950, AT1G80130, AT1G80133, AT1G80450, AT1G80500, AT1G80510, AT1G80520, AT1G80610, AT1G80620, AT1G80630, AT1G80640, AT1G80700, AT1G80720,
AT1G80970, AT1G80990, AT2G01023, AT2G01220, AT2G01360, AT2G01370, AT2G01400, AT2G01422, AT2G01720, AT2G01740, AT2G01790, AT2G01800, AT2G01990, AT2G02060, AT2G02148, AT2G02515, AT2G02550, AT2G02680, AT2G02690, AT2G02835, AT2G02840, AT2G03200, AT2G03250, AT2G03260, AT2G03270,
AT2G03280, AT2G03410, AT2G03660, AT2G03821, AT2G03930, AT2G03931, AT2G03980, AT2G04037, AT2G04063, AT2G04090, AT2G04220, AT2G04280, AT2G04300, AT2G04370, AT2G04380, AT2G04410, AT2G04420, AT2G04740, AT2G04840, AT2G04845, AT2G04850, AT2G04865, AT2G05330, AT2G05360, AT2G05500,
AT2G05540, AT2G05635, AT2G05753, AT2G05765, AT2G05995, AT2G06845, AT2G07000, AT2G07170, AT2G07200, AT2G07280, AT2G07687, AT2G07760, AT2G09970, AT2G09990, AT2G10020, AT2G10450, AT2G10965, AT2G11010, AT2G11620, AT2G12290, AT2G12405, AT2G12462, AT2G12557, AT2G12900, AT2G12935,
AT2G13350, AT2G13630, AT2G13690, AT2G13720, AT2G14060, AT2G14110, AT2G14115, AT2G14285, AT2G14289, AT2G14460, AT2G14520, AT2G14690, AT2G14700, AT2G14710, AT2G14860, AT2G14870, AT2G14878, AT2G14910, AT2G15000, AT2G15280, AT2G15318, AT2G15320, AT2G15340, AT2G15345, AT2G15580,
AT2G15670, AT2G15770, AT2G15900, AT2G15910, AT2G16016, AT2G16210, AT2G16225, AT2G16365, AT2G16450, AT2G16490, AT2G16575, AT2G16580, AT2G16586, AT2G16594, AT2G16595, AT2G16630, AT2G16660, AT2G16790, AT2G16800, AT2G16835, AT2G16890, AT2G17110, AT2G17295, AT2G17305, AT2G17320,
AT2G17340, AT2G17442, AT2G17723, AT2G17785, AT2G17930, AT2G17940, AT2G17970, AT2G17972, AT2G18110, AT2G18240, AT2G18360, AT2G18420, AT2G18740, AT2G18780, AT2G18830, AT2G18860, AT2G18876, AT2G18930, AT2G19150, AT2G19180, AT2G19210, AT2G19310, AT2G19410, AT2G19460, AT2G19540,
AT2G19680, AT2G19700, AT2G19710, AT2G19850, AT2G19880, AT2G19970, AT2G20030, AT2G20060, AT2G20080, AT2G20100, AT2G20110, AT2G20390, AT2G20400, AT2G20420, AT2G20480, AT2G20790, AT2G20870, AT2G20920, AT2G20921, AT2G20930, AT2G20940, AT2G20950, AT2G21010, AT2G21188, AT2G21190,
AT2G21220, AT2G21300, AT2G21385, AT2G21500, AT2G21510, AT2G21520, AT2G21720, AT2G21780, AT2G21930, AT2G22080, AT2G22122, AT2G22145, AT2G22160, AT2G22241, AT2G22320, AT2G22345, AT2G22520, AT2G22590, AT2G23020, AT2G23067, AT2G23118, AT2G23171, AT2G23321, AT2G23360, AT2G23370,
AT2G23790, AT2G23820, AT2G23910, AT2G23940, AT2G24020, AT2G24080, AT2G24205, AT2G24370, AT2G24440, AT2G24460, AT2G24510, AT2G24550, AT2G24600, AT2G24693, AT2G24696, AT2G24735, AT2G24870, AT2G25130, AT2G25169, AT2G25300, AT2G25312, AT2G25460, AT2G25565, AT2G25570, AT2G25610,
AT2G25730, AT2G25737, AT2G25740, AT2G25964, AT2G26090, AT2G26135, AT2G26200, AT2G26340, AT2G26390, AT2G26470, AT2G26490, AT2G26511, AT2G26610, AT2G26840, AT2G26865, AT2G26920, AT2G26970, AT2G27160, AT2G27228, AT2G27320, AT2G27389, AT2G27580, AT2G27680, AT2G27980, AT2G28085,
AT2G28090, AT2G28450, AT2G28460, AT2G28540, AT2G28660, AT2G28680, AT2G28690, AT2G28710, AT2G29170, AT2G29180, AT2G29260, AT2G29263, AT2G29290, AT2G29500, AT2G29510, AT2G29605, AT2G29620, AT2G29654, AT2G29780, AT2G29830, AT2G29870, AT2G30230, AT2G30310, AT2G30362, AT2G30430,
AT2G30630, AT2G30760, AT2G30780, AT2G30925, AT2G30930, AT2G30940, AT2G31010, AT2G31100, AT2G31140, AT2G31345, AT2G31810, AT2G31990, AT2G32170, AT2G32179, AT2G32200, AT2G32220, AT2G32275, AT2G32310, AT2G32360, AT2G32550, AT2G32645, AT2G32710, AT2G32760, AT2G32850, AT2G32870,
AT2G32885, AT2G32905, AT2G32910, AT2G33000, AT2G33180, AT2G33205, AT2G33280, AT2G33350, AT2G33520, AT2G33690, AT2G33705, AT2G33793, AT2G33796, AT2G33815, AT2G33847, AT2G33855, AT2G33920, AT2G33930, AT2G34020, AT2G34030, AT2G34050, AT2G34060, AT2G34150, AT2G34160, AT2G34238,
AT2G34240, AT2G34280, AT2G34310, AT2G34330, AT2G34355, AT2G34357, AT2G34610, AT2G34930, AT2G34990, AT2G35070, AT2G35220, AT2G35250, AT2G35260, AT2G35280, AT2G35290, AT2G35390, AT2G35450, AT2G35460, AT2G35605, AT2G35640, AT2G35730, AT2G35733, AT2G35738, AT2G35765, AT2G35830,
AT2G35910, AT2G35945, AT2G36130, AT2G36210, AT2G36240, AT2G36261, AT2G36290, AT2G36295, AT2G36350, AT2G36355, AT2G36440, AT2G36480, AT2G36485, AT2G36570, AT2G36650, AT2G36690, AT2G36730, AT2G36780, AT2G36792, AT2G36940, AT2G36950, AT2G37020, AT2G37030, AT2G37035, AT2G37050,
AT2G37110, AT2G37150, AT2G37160, AT2G37310, AT2G37320, AT2G37435, AT2G37540, AT2G37650, AT2G37700, AT2G37730, AT2G37780, AT2G37870, AT2G37890, AT2G37900, AT2G37950, AT2G38070, AT2G38240, AT2G38350, AT2G38365, AT2G38380, AT2G38390, AT2G38500, AT2G38510, AT2G38600, AT2G38646,
AT2G38690, AT2G38695, AT2G38820, AT2G38920, AT2G39240, AT2G39280, AT2G39410, AT2G39415, AT2G39420, AT2G39440, AT2G39490, AT2G39500, AT2G39540, AT2G39670, AT2G39750, AT2G39920, AT2G39980, AT2G40110, AT2G40230, AT2G40240, AT2G40250, AT2G40260, AT2G40350, AT2G40400, AT2G40430,
AT2G40440, AT2G40460, AT2G40760, AT2G40935, AT2G41020, AT2G41160, AT2G41178, AT2G41231, AT2G41360, AT2G41390, AT2G41410, AT2G41473, AT2G41550, AT2G41670, AT2G41710, AT2G41750, AT2G41790, AT2G41810, AT2G41870, AT2G42130, AT2G42150, AT2G42180, AT2G42270, AT2G42290, AT2G42300,
AT2G42310, AT2G42320, AT2G42330, AT2G42365, AT2G42388, AT2G42560, AT2G42640, AT2G42720, AT2G42750, AT2G42760, AT2G42910, AT2G42930, AT2G42955, AT2G42970, AT2G42975, AT2G42990, AT2G43090, AT2G43137, AT2G43138, AT2G43139, AT2G43141, AT2G43180, AT2G43220, AT2G43261, AT2G43300,
AT2G43310, AT2G43340, AT2G43370, AT2G43390, AT2G43450, AT2G43470, AT2G43530, AT2G43535, AT2G43610, AT2G43620, AT2G43630, AT2G43745, AT2G43780, AT2G43860, AT2G43865, AT2G43870, AT2G43871, AT2G43880, AT2G43890, AT2G44020, AT2G44030, AT2G44290, AT2G44300, AT2G44304, AT2G44310,
AT2G44360, AT2G44370, AT2G44400, AT2G44410, AT2G44420, AT2G44510, AT2G44581, AT2G44798, AT2G44820, AT2G44925, AT2G45060, AT2G45161, AT2G45300, AT2G45406, AT2G45500, AT2G45600, AT2G45610, AT2G45685, AT2G45810, AT2G45860, AT2G45870, AT2G45910, AT2G46100, AT2G46150, AT2G46192,
AT2G46230, AT2G46375, AT2G46455, AT2G46460, AT2G46493, AT2G46810, AT2G46915, AT2G47115, AT2G47120, AT2G47200, AT2G47210, AT2G47250, AT2G47280, AT2G47360, AT2G47630, AT2G47740, AT2G47790, AT2G47820, AT2G47830, AT2G47844, AT2G47850, AT2G47890, AT3G01085, AT3G01202, AT3G01240,
AT3G01250, AT3G01311, AT3G01450, AT3G01560, AT3G01580, AT3G01705, AT3G01720, AT3G01730, AT3G01820, AT3G01830, AT3G01930, AT3G01940, AT3G01950, AT3G01960, AT3G02060, AT3G02200, AT3G02220, AT3G02330, AT3G02370, AT3G02420, AT3G02430, AT3G02700, AT3G02750, AT3G02890, AT3G02910,
AT3G02930, AT3G02960, AT3G03010, AT3G03020, AT3G03070, AT3G03080, AT3G03290, AT3G03341, AT3G03350, AT3G03360, AT3G03430, AT3G03560, AT3G03620, AT3G03670, AT3G03920, AT3G03960, AT3G03990, AT3G04010, AT3G04020, AT3G04040, AT3G04150, AT3G04170, AT3G04200, AT3G04230, AT3G04270,
AT3G04330, AT3G04350, AT3G04500, AT3G04760, AT3G04854, AT3G04980, AT3G05000, AT3G05220, AT3G05250, AT3G05270, AT3G05345, AT3G05400, AT3G05425, AT3G05460, AT3G05510, AT3G05560, AT3G05675, AT3G05685, AT3G05700, AT3G05725, AT3G05990, AT3G06000, AT3G06125, AT3G06220, AT3G06280,
AT3G06340, AT3G06410, AT3G06455, AT3G06470, AT3G06520, AT3G06620, AT3G06690, AT3G06710, AT3G06750, AT3G06840, AT3G06950, AT3G07010, AT3G07200, AT3G07260, AT3G07270, AT3G07290, AT3G07300, AT3G07340, AT3G07350, AT3G07440, AT3G07450, AT3G07460, AT3G07500, AT3G07530, AT3G07620,
AT3G07640, AT3G07710, AT3G07720, AT3G07760, AT3G07950, AT3G08610, AT3G08620, AT3G08650, AT3G08750, AT3G08810, AT3G08840, AT3G08890, AT3G08910, AT3G08920, AT3G08930, AT3G08960, AT3G09010, AT3G09080, AT3G09162, AT3G09280, AT3G09310, AT3G09340, AT3G09380, AT3G09450, AT3G09470,
AT3G09490, AT3G09505, AT3G09580, AT3G09585, AT3G09680, AT3G09870, AT3G09950, AT3G09960, AT3G09970, AT3G09975, AT3G10015, AT3G10030, AT3G10035, AT3G10060, AT3G10180, AT3G10190, AT3G10300, AT3G10430, AT3G10440, AT3G10460, AT3G10470, AT3G10585, AT3G10610, AT3G10630, AT3G10880,
AT3G10986, AT3G10990, AT3G11000, AT3G11110, AT3G11120, AT3G11160, AT3G11385, AT3G11395, AT3G11415, AT3G11420, AT3G11450, AT3G11460, AT3G11470, AT3G11510, AT3G11640, AT3G11740, AT3G11770, AT3G11825, AT3G11830, AT3G12020, AT3G12030, AT3G12170, AT3G12180, AT3G12410, AT3G12420,
AT3G12470, AT3G12510, AT3G12545, AT3G12590, AT3G12685, AT3G12830, AT3G12835, AT3G12840, AT3G12850, AT3G12860, AT3G12880, AT3G12950, AT3G12965, AT3G13180, AT3G13223, AT3G13224, AT3G13335, AT3G13340, AT3G13432, AT3G13433, AT3G13510, AT3G13590, AT3G13594, AT3G13650, AT3G13662,
AT3G13672, AT3G13677, AT3G13770, AT3G13800, AT3G13820, AT3G13930, AT3G14100, AT3G14280, AT3G14360, AT3G14380, AT3G14395, AT3G14560, AT3G14840, AT3G14860, AT3G14870, AT3G15040, AT3G15055, AT3G15160, AT3G15180, AT3G15251, AT3G15280, AT3G15290, AT3G15356, AT3G15357, AT3G15460,
AT3G15534, AT3G15604, AT3G15860, AT3G15870, AT3G15890, AT3G15960, AT3G15970, AT3G16070, AT3G16120, AT3G16270, AT3G16560, AT3G16590, AT3G16600, AT3G16670, AT3G16680, AT3G16940, AT3G16990, AT3G17140, AT3G17150, AT3G17152, AT3G17225, AT3G17261, AT3G17480, AT3G17520, AT3G17530,
AT3G17580, AT3G17620, AT3G17710, AT3G17720, AT3G17770, AT3G17780, AT3G17890, AT3G17998, AT3G18020, AT3G18120, AT3G18180, AT3G18190, AT3G18210, AT3G18215, AT3G18291, AT3G18295, AT3G18310, AT3G18360, AT3G18362, AT3G18460, AT3G18500, AT3G18510, AT3G18530, AT3G18773, AT3G18800,
AT3G18880, AT3G18950, AT3G19030, AT3G19085, AT3G19274, AT3G19400, AT3G19460, AT3G19515, AT3G19550, AT3G19560, AT3G19660, AT3G19663, AT3G19680, AT3G19895, AT3G20150, AT3G20180, AT3G20220, AT3G20280, AT3G20300, AT3G20362, AT3G20365, AT3G20460, AT3G20510, AT3G20555, AT3G20557,
AT3G20610, AT3G20650, AT3G20655, AT3G20790, AT3G20978, AT3G20980, AT3G21120, AT3G21295, AT3G21371, AT3G21380, AT3G21390, AT3G21460, AT3G21470, AT3G21600, AT3G21610, AT3G21650, AT3G21790, AT3G21900, AT3G21910, AT3G21940, AT3G22020, AT3G22053, AT3G22060, AT3G22072, AT3G22080,
AT3G22100, AT3G22121, AT3G22150, AT3G22160, AT3G22235, AT3G22250, AT3G22490, AT3G22520, AT3G22550, AT3G22560, AT3G22690, AT3G22750, AT3G22968, AT3G22970, AT3G23245, AT3G23270, AT3G23420, AT3G23460, AT3G23620, AT3G23633, AT3G23850, AT3G23955, AT3G23960, AT3G24030, AT3G24068,
AT3G24070, AT3G24180, AT3G24260, AT3G24516, AT3G24517, AT3G24542, AT3G24610, AT3G24690, AT3G24700, AT3G24820, AT3G25011, AT3G25013, AT3G25060, AT3G25210, AT3G25221, AT3G25233, AT3G25240, AT3G25260, AT3G25290, AT3G25470, AT3G25577, AT3G25660, AT3G25680, AT3G25700, AT3G25727,
AT3G25870, AT3G26010, AT3G26040, AT3G26085, AT3G26470, AT3G26480, AT3G26580, AT3G26880, AT3G27025, AT3G27050, AT3G27250, AT3G27270, AT3G27415, AT3G27500, AT3G27600, AT3G27610, AT3G27680, AT3G27770, AT3G27865, AT3G27870, AT3G27900, AT3G27910, AT3G27930, AT3G28040, AT3G28120,
AT3G28200, AT3G28500, AT3G28550, AT3G28620, AT3G28640, AT3G28700, AT3G28710, AT3G28715, AT3G28770, AT3G28830, AT3G28956, AT3G28958, AT3G29034, AT3G29036, AT3G29040, AT3G29050, AT3G29270, AT3G29560, AT3G29635, AT3G29760, AT3G29797, AT3G29800, AT3G30320, AT3G30390, AT3G30845,
AT3G31051, AT3G31350, AT3G32904, AT3G32980, AT3G36659, AT3G41762, AT3G41768, AT3G42560, AT3G42570, AT3G42630, AT3G42725, AT3G42780, AT3G42830, AT3G42970, AT3G43270, AT3G43590, AT3G43623, AT3G43829, AT3G43870, AT3G43890, AT3G43910, AT3G43970, AT3G43980, AT3G44010, AT3G44020,
AT3G44170, AT3G44190, AT3G44235, AT3G44370, AT3G44428, AT3G44430, AT3G44510, AT3G44570, AT3G44610, AT3G44704, AT3G44783, AT3G44784, AT3G44785, AT3G44790, AT3G44830, AT3G44840, AT3G44940, AT3G45110, AT3G45230, AT3G45243, AT3G45260, AT3G45330, AT3G45460, AT3G45490, AT3G45540,
AT3G45580, AT3G45620, AT3G45630, AT3G45638, AT3G45670, AT3G45690, AT3G45910, AT3G45920, AT3G46070, AT3G46260, AT3G46270, AT3G46280, AT3G46300, AT3G46310, AT3G46340, AT3G46540, AT3G46630, AT3G46730, AT3G46810, AT3G47010, AT3G47020, AT3G47140, AT3G47180, AT3G47341, AT3G47380,
AT3G47400, AT3G47510, AT3G47543, AT3G47550, AT3G47630, AT3G47680, AT3G47830, AT3G47836, AT3G47840, AT3G47965, AT3G47980, AT3G48080, AT3G48115, AT3G48298, AT3G48380, AT3G48440, AT3G48510, AT3G48515, AT3G48540, AT3G48550, AT3G48790, AT3G48860, AT3G48940, AT3G48980, AT3G49070,
AT3G49080, AT3G49160, AT3G49190, AT3G49210, AT3G49307, AT3G49310, AT3G49400, AT3G49410, AT3G49550, AT3G49601, AT3G49630, AT3G49645, AT3G49668, AT3G49720, AT3G49770, AT3G49810, AT3G49950, AT3G50030, AT3G50050, AT3G50160, AT3G50230, AT3G50280, AT3G50320, AT3G50340, AT3G50373,
AT3G50430, AT3G50540, AT3G50690, AT3G50695, AT3G50710, AT3G50790, AT3G50800, AT3G50810, AT3G50880, AT3G50895, AT3G51057, AT3G51150, AT3G51340, AT3G51360, AT3G51400, AT3G51410, AT3G51440, AT3G51750, AT3G51870, AT3G51890, AT3G51980, AT3G51990, AT3G52040, AT3G52060, AT3G52070,
AT3G52170, AT3G52440, AT3G52520, AT3G52530, AT3G52550, AT3G52610, AT3G52630, AT3G52730, AT3G52740, AT3G52830, AT3G52860, AT3G52870, AT3G53010, AT3G53040, AT3G53250, AT3G53470, AT3G53590, AT3G53611, AT3G53810, AT3G53820, AT3G53910, AT3G53950, AT3G53990, AT3G54040, AT3G54060,
AT3G54070, AT3G54085, AT3G54130, AT3G54290, AT3G54460, AT3G54500, AT3G54510, AT3G54550, AT3G54790, AT3G54800, AT3G54802, AT3G54804, AT3G54910, AT3G54925, AT3G55020, AT3G55140, AT3G55550, AT3G55570, AT3G55665, AT3G55710, AT3G55735, AT3G55780, AT3G55795, AT3G55930, AT3G55940,
AT3G55960, AT3G56020, AT3G56050, AT3G56120, AT3G56130, AT3G56220, AT3G56230, AT3G56320, AT3G56330, AT3G56340, AT3G56408, AT3G56740, AT3G56870, AT3G56880, AT3G57030, AT3G57310, AT3G57440, AT3G57460, AT3G57480, AT3G57540, AT3G57570, AT3G57620, AT3G57700, AT3G57720, AT3G57750,
AT3G57770, AT3G57780, AT3G57800, AT3G57810, AT3G57830, AT3G57850, AT3G57980, AT3G58080, AT3G58130, AT3G58165, AT3G58300, AT3G58310, AT3G58320, AT3G58440, AT3G58450, AT3G58540, AT3G58630, AT3G58640, AT3G58670, AT3G58877, AT3G58980, AT3G59070, AT3G59230, AT3G59240, AT3G59250,
AT3G59260, AT3G59300, AT3G59340, AT3G59415, AT3G59630, AT3G59660, AT3G59670, AT3G59740, AT3G59765, AT3G59780, AT3G59850, AT3G59890, AT3G59940, AT3G60110, AT3G60238, AT3G60300, AT3G60320, AT3G60420, AT3G60470, AT3G60590, AT3G60690, AT3G60790, AT3G60850, AT3G60960, AT3G61010,
AT3G61035, AT3G61111, AT3G61260, AT3G61270, AT3G61410, AT3G61545, AT3G61571, AT3G61610, AT3G61678, AT3G61690, AT3G61700, AT3G61715, AT3G61750, AT3G61770, AT3G61825, AT3G61826, AT3G61827, AT3G61829, AT3G61840, AT3G61920, AT3G61930, AT3G62160, AT3G62270, AT3G62280, AT3G62285,
AT3G62499, AT3G62620, AT3G62730, AT3G62735, AT3G62780, AT3G62810, AT3G62820, AT3G62840, AT3G62850, AT3G62890, AT3G62900, AT3G62930, AT3G63210, AT3G63220, AT3G63230, AT3G63233, AT3G63240, AT3G63270, AT3G63290, AT3G63360, AT3G63380, AT3G63445, AT4G00030, AT4G00070, AT4G00238,
AT4G00520, AT4G00695, AT4G00752, AT4G00810, AT4G00872, AT4G00905, AT4G00960, AT4G01040, AT4G01090, AT4G01130, AT4G01140, AT4G01280, AT4G01310, AT4G01335, AT4G01650, AT4G01810, AT4G01865, AT4G01870, AT4G01897, AT4G01930, AT4G01990, AT4G02030, AT4G02040, AT4G02190, AT4G02340,
AT4G02360, AT4G02420, AT4G02450, AT4G02655, AT4G02740, AT4G02820, AT4G02870, AT4G02940, AT4G03020, AT4G03030, AT4G03115, AT4G03380, AT4G03405, AT4G03410, AT4G03420, AT4G03490, AT4G03580, AT4G03728, AT4G03740, AT4G04190, AT4G04200, AT4G04614, AT4G04690, AT4G04940, AT4G04957,
AT4G04960, AT4G04985, AT4G05095, AT4G05150, AT4G05270, AT4G05350, AT4G05360, AT4G05490, AT4G05540, AT4G05630, AT4G05632, AT4G06479, AT4G06536, AT4G06639, AT4G07990, AT4G08035, AT4G08210, AT4G08267, AT4G08270, AT4G08395, AT4G08455, AT4G08510, AT4G08540, AT4G08555, AT4G08570,
AT4G08580, AT4G08630, AT4G08867, AT4G09012, AT4G09130, AT4G09160, AT4G09430, AT4G09432, AT4G09440, AT4G09587, AT4G09750, AT4G09880, AT4G10000, AT4G10070, AT4G10130, AT4G10140, AT4G10290, AT4G10300, AT4G10370, AT4G10490, AT4G10500, AT4G10650, AT4G10750, AT4G10790, AT4G10820,
AT4G10860, AT4G10930, AT4G10940, AT4G11213, AT4G11216, AT4G11290, AT4G11310, AT4G11550, AT4G11870, AT4G11876, AT4G12010, AT4G12130, AT4G12270, AT4G12280, AT4G12290, AT4G12340, AT4G12370, AT4G12545, AT4G12580, AT4G12690, AT4G12710, AT4G12770, AT4G12810, AT4G12830, AT4G13010

Regulon: SPL5 binding targets
Family: SBP
Product: squamosa promoter binding protein-like 5
GEO sample: GSM1925636
